Organism: Drosophila melanogaster
Source: Gene Ontology annotations
Aspect: cellular component
Evidence codes: IDA direct assay; ISS sequence or structural similarity

Genes annotated directly (2):
- mtDNA-helicase: is active in, ISS
- mtSSB: located in, IDA PMID:11294889

GO term: mitochondrial chromosome
A chromosome found in the mitochondrion of a eukaryotic cell.
Identifier: GO:0000262
Parent terms: is a chromosome; part of mitochondrial nucleoid
